# calcium-independent cell-cell adhesion

Organism: Dictyostelium discoideum
Source: Gene Ontology annotations
Aspect: biological process
Evidence codes: IGI genetic interaction; IMP mutant phenotype

The attachment of one cell to another cell via adhesion molecules that do not require the presence of calcium for the interaction.

Genes annotated directly (4):
- gnt15 (hypothetical protein): acts upstream of or within, IMP PMID:17588537
- triA (BTB/POZ domain-containing protein): acts upstream of or within, IMP PMID:17177856
- csaA (cell adhesion molecule): acts upstream of or within, IMP (part of cellular response to cAMP) PMID:2515990
- tgrC1 (IPT/TIG domain-containing protein): involved in, IGI with csaA PMID:11071787

Identifier: GO:0016338
Parent terms: is a cell-cell adhesion
